Failure to thrive (part 4 of 4)
Homo sapiens, Human Phenotype Ontology gene annotations

Failure to thrive (FTT) refers to a child whose physical growth is substantially below the norm.

Identifier: HP:0001508
Synonyms: Faltering weight; FTT; Postnatal failure to thrive; Weight faltering
Parent terms: is a Decreased body weight
Child terms with annotated genes: Severe failure to thrive (16); Failure to thrive in infancy (133); Failure to thrive secondary to recurrent infections (6)

Genes with this phenotype in their diseases, continued:
- SCN2A: Alternating hemiplegia of childhood (ORPHA:2131, frequent); Early infantile developmental and epileptic encephalopathy (ORPHA:1934, very rare); Epilepsy of infancy with migrating focal seizures (ORPHA:293181, occasional)
- SCN3A: Non-specific early-onset epileptic encephalopathy (ORPHA:442835, frequent); developmental and epileptic encephalopathy, 62 (OMIM:617938, 1/6)
- SCN8A: Non-specific early-onset epileptic encephalopathy (ORPHA:442835, frequent)
- SCNN1A: pseudohypoaldosteronism, type IB1, autosomal recessive (OMIM:264350)
- SCO1: mitochondrial complex IV deficiency, nuclear type 1 (OMIM:220110, 2/2); mitochondrial complex IV deficiency, nuclear type 4 (OMIM:619048, 1/1)
- SCO2: cardioencephalomyopathy, fatal infantile, due to cytochrome c oxidase deficiency 1 (OMIM:604377, 2/2); mitochondrial complex IV deficiency, nuclear type 1 (OMIM:220110, 2/2)
- SDR9C7: Congenital ichthyosiform erythroderma (ORPHA:79394, frequent)
- SEC24C (SEC24 homolog C, COPII component): 22q11.2 deletion syndrome (ORPHA:567, occasional)
- SEC31A: neurodevelopmental disorder with spastic quadriplegia, optic atrophy, seizures, and structural brain anomalies (OMIM:618651, 2/2)
- SELENON: Classic multiminicore myopathy (ORPHA:324604, frequent); rigid spine muscular dystrophy 1 (OMIM:602771, 16/17); Congenital fiber-type disproportion myopathy (ORPHA:2020, frequent)
- SERAC1: 3-methylglutaconic aciduria with deafness, encephalopathy, and Leigh-like syndrome (OMIM:614739)
- SERPINA1: Cystic fibrosis (ORPHA:586, frequent)
- SETBP1: Schinzel-Giedion midface retraction syndrome (OMIM:269150)
- SFTPB: surfactant metabolism dysfunction, pulmonary, 1 (OMIM:265120)
- SFTPC: surfactant metabolism dysfunction, pulmonary, 2 (OMIM:610913, 1/14)
- SGO1: chronic atrial and intestinal dysrhythmia (OMIM:616201, 17/17)
- SGSM3: autosomal recessive intellectual developmental disorder 84 (OMIM:620401, 3/3)
- SH2B1: Proximal 16p11.2 microdeletion syndrome (ORPHA:261197, occasional)
- SH3TC2: Charcot-Marie-Tooth disease type 4C (ORPHA:99949, occasional)
- SHH: Midline interhemispheric variant of holoprosencephaly (ORPHA:93926, very frequent); Lobar holoprosencephaly (ORPHA:93924, frequent); Alobar holoprosencephaly (ORPHA:93925, very frequent); 1 more
- SHOC2: Noonan syndrome-like disorder with loose anagen hair 1 (OMIM:607721, 8/8)
- SI: Congenital sucrase-isomaltase deficiency (ORPHA:35122, very rare)
- SIK1: Early infantile developmental and epileptic encephalopathy (ORPHA:1934, very rare)
- SIL1: Marinesco-Sjogren syndrome (OMIM:248800)
- SIM1: SIM1-related Prader-Willi-like syndrome (ORPHA:398079, frequent)
- SIN3A: 15q24 microdeletion syndrome (ORPHA:94065, occasional)
- SIX3: Midline interhemispheric variant of holoprosencephaly (ORPHA:93926, very frequent); Lobar holoprosencephaly (ORPHA:93924, frequent); Alobar holoprosencephaly (ORPHA:93925, very frequent); 1 more
- SKI: 1p36 deletion syndrome (ORPHA:1606, very frequent); Shprintzen-Goldberg syndrome (ORPHA:2462, occasional)
- SKIC2: trichohepatoenteric syndrome 2 (OMIM:614602)
- SKIC3: trichohepatoenteric syndrome 1 (OMIM:222470)
- SLC10A2: bile acid malabsorption, primary, 1 (OMIM:613291)
- SLC11A1: Cystic fibrosis (ORPHA:586, frequent)
- SLC12A1 (solute carrier family 12 member 1): Bartter disease type 1 (OMIM:601678)
- SLC12A3: Gitelman syndrome (ORPHA:358, frequent); Gitelman syndrome (OMIM:263800, very rare)
- SLC12A5: Epilepsy of infancy with migrating focal seizures (ORPHA:293181, occasional)
- SLC13A5: Non-specific early-onset epileptic encephalopathy (ORPHA:442835, frequent)
- SLC17A5 (solute carrier family 17 member 5): free sialic acid storage disease, infantile form (OMIM:269920)
- SLC1A2: Non-specific early-onset epileptic encephalopathy (ORPHA:442835, frequent)
- SLC1A3: Alternating hemiplegia of childhood (ORPHA:2131, frequent)
- SLC22A5: systemic primary carnitine deficiency disease (OMIM:212140)
- SLC25A13: neonatal intrahepatic cholestasis due to citrin deficiency (OMIM:605814)
- SLC25A15: Hyperornithinemia-hyperammonemia-homocitrullinuria syndrome (ORPHA:415, frequent); ornithine translocase deficiency (OMIM:238970)
- SLC25A19: Amish lethal microcephaly (OMIM:607196, 1/1)
- SLC25A21: mitochondrial DNA depletion syndrome 18 (OMIM:618811, 1/1)
- SLC25A22: Early infantile developmental and epileptic encephalopathy (ORPHA:1934, very rare); Epilepsy of infancy with migrating focal seizures (ORPHA:293181, occasional)
- SLC25A24: Progeroid syndrome, Petty type (ORPHA:2963, very frequent); Fontaine progeroid syndrome (OMIM:612289, 5/5)
- SLC25A3: Cardiomyopathy-hypotonia-lactic acidosis syndrome (ORPHA:91130, frequent)
- SLC25A4: Autosomal dominant progressive external ophthalmoplegia (ORPHA:254892, occasional)
- SLC25A46: Pontocerebellar hypoplasia type 1 (ORPHA:2254, frequent)
- SLC26A3: congenital secretory chloride diarrhea 1 (OMIM:214700)
- SLC26A9 (solute carrier family 26 member 9): Cystic fibrosis (ORPHA:586, frequent)
- SLC2A1: Alternating hemiplegia of childhood (ORPHA:2131, frequent)
- SLC2A2: Fanconi-Bickel syndrome (ORPHA:2088, very frequent); glycogen storage disease due to GLUT2 deficiency (OMIM:227810, 1/3)
- SLC32A1 (solute carrier family 32 member 1): Early infantile developmental and epileptic encephalopathy (ORPHA:1934, very rare)
- SLC34A1: hypercalcemia, infantile, 2 (OMIM:616963, 11/15)
- SLC34A3 (solute carrier family 34 member 3): hereditary hypophosphatemic rickets with hypercalciuria (OMIM:241530)
- SLC35C1: Leukocyte adhesion deficiency type II (ORPHA:99843, very frequent)
- SLC37A4: congenital disorder of glycosylation, type IIw (OMIM:619525, 1/1); Glycogen storage disease due to glucose-6-phosphatase deficiency type Ib (ORPHA:79259, frequent)
- SLC38A3: Non-specific early-onset epileptic encephalopathy (ORPHA:442835, frequent)
- SLC39A13: SLC39A13-related spondylodysplastic Ehlers-Danlos syndrome (ORPHA:157965, very frequent)
- SLC39A4: Acrodermatitis enteropathica (ORPHA:37, frequent); acrodermatitis enteropathica (OMIM:201100, 8/27)
- SLC39A7: agammaglobulinemia 9, autosomal recessive (OMIM:619693, 2/6)
- SLC3A1: Hypotonia-cystinuria syndrome (ORPHA:163690, very frequent); 2p21 microdeletion syndrome (ORPHA:163693, very frequent)
- SLC46A1: hereditary folate malabsorption (OMIM:229050); Hereditary folate malabsorption (ORPHA:90045, very frequent)
- SLC4A1: renal tubular acidosis, distal, 4, with hemolytic anemia (OMIM:611590)
- SLC4A10: neurodevelopmental disorder with hypotonia and characteristic brain abnormalities (OMIM:620746, 4/10)
- SLC51A: cholestasis, progressive familial intrahepatic, 6 (OMIM:619484, 1/1)
- SLC5A1: Glucose-galactose malabsorption (ORPHA:35710, very frequent); glucose-galactose malabsorption (OMIM:606824)
- SLC6A14: Cystic fibrosis (ORPHA:586, frequent)
- SLC6A8: creatine transporter deficiency (OMIM:300352, 1/3)
- SLC7A7: Lysinuric protein intolerance (ORPHA:470, very frequent); lysinuric protein intolerance (OMIM:222700)
- SLC9A3: Cystic fibrosis (ORPHA:586, frequent)
- SLC9A6: Christianson syndrome (ORPHA:85278, frequent)
- SMAD2: congenital heart defects, multiple types, 8, with or without heterotaxy (OMIM:619657, 2/4)
- SMAD4: juvenile polyposis syndrome (OMIM:174900, frequent)
- SMARCA2: intellectual disability-sparse hair-brachydactyly syndrome (OMIM:601358, 1/3)
- SMARCAL1: Schimke immuno-osseous dysplasia (ORPHA:1830, occasional)
- SMARCC2: Coffin-Siris syndrome 8 (OMIM:618362, 6/15)
- SMARCD2: specific granule deficiency 2 (OMIM:617475, 4/4)
- SMC1A: Cornelia de Lange syndrome (ORPHA:199, frequent); Semilobar holoprosencephaly (ORPHA:220386, very frequent)
- SMC3: Cornelia de Lange syndrome (ORPHA:199, frequent); Cornelia de Lange syndrome 3 (OMIM:610759, 1/3)
- SMOC1 (SPARC related modular calcium binding 1): microphthalmia with limb anomalies (OMIM:206920, 4/4); Microphthalmia with limb anomalies (ORPHA:1106, frequent)
- SMPD1: Chronic neurovisceral acid sphingomyelinase deficiency (ORPHA:618891, occasional); Niemann-Pick disease type A (OMIM:257200, 10/10)
- SNAP29: CEDNIK syndrome (OMIM:609528, 7/7)
- SNRPN: Prader-Willi syndrome due to maternal uniparental disomy of chromosome 15 (ORPHA:98754, frequent); Prader-Willi syndrome due to paternal deletion of 15q11q13 type 2 (ORPHA:177904, frequent); Prader-Willi syndrome due to paternal deletion of 15q11q13 type 1 (ORPHA:177901, frequent)
- SNX10: autosomal recessive osteopetrosis 8 (OMIM:615085, 2/8)
- SON: ZTTK syndrome (OMIM:617140, 3/7)
- SOX17: primary pulmonary hypertension 7 (OMIM:621248, 1/1)
- SOX9: campomelic dysplasia (OMIM:114290); Isolated Pierre Robin sequence (ORPHA:718, frequent)
- SPEN: 1p36 deletion syndrome (ORPHA:1606, very frequent)
- SPI1: Autosomal non-syndromic agammaglobulinemia (ORPHA:33110, frequent)
- SPINK5: Netherton syndrome (OMIM:256500, 35/42)
- SPOUT1: neurodevelopmental disorder with poor growth, seizures, and brain abnormalities (OMIM:621154, 19/19)
- SPTBN1: developmental delay, impaired speech, and behavioral abnormalities (OMIM:619475, 4/29)
- SPTSSA (serine palmitoyltransferase small subunit A): spastic paraplegia 90A, autosomal dominant (OMIM:620416, 1/2); spastic paraplegia 90B, autosomal recessive (OMIM:620417, 1/1)
- SRD5A3: SRD5A3-congenital disorder of glycosylation (OMIM:612379, 2/7)
- SRP54: Shwachman-Diamond syndrome 1 (OMIM:260400)
- SRSF1: neurodevelopmental disorder with dysmorphic facies and behavioral abnormalities (OMIM:620489, 6/16)
- SSR4: SSR4-CDG (ORPHA:370927, very frequent); SSR4-congenital disorder of glycosylation (OMIM:300934, 7/9)
- ST3GAL5: GM3 synthase deficiency (OMIM:609056, 8/8)
- STAG1: STAG1-related intellectual disability-facial dysmorphism-gastroesophageal reflux syndrome (ORPHA:502434, occasional)
- STAG2: Alobar holoprosencephaly (ORPHA:93925, very frequent); Mullegama-Klein-Martinez syndrome (OMIM:301022, 1/1); Semilobar holoprosencephaly (ORPHA:220386, very frequent)
- STAMBP (STAM binding protein): microcephaly-capillary malformation syndrome (OMIM:614261)
- STAR: Familial glucocorticoid deficiency (ORPHA:361, very frequent)
- STAT3: Isolated permanent neonatal diabetes mellitus (ORPHA:99885, very frequent)
- STAT4: Oligoarticular juvenile idiopathic arthritis (ORPHA:85410, frequent)
- STAT5B: growth hormone insensitivity with immune dysregulation 1, autosomal recessive (OMIM:245590, 1/1)
- STIL: Midline interhemispheric variant of holoprosencephaly (ORPHA:93926, very frequent); Lobar holoprosencephaly (ORPHA:93924, frequent); Alobar holoprosencephaly (ORPHA:93925, very frequent); 1 more
- STING1: STING-associated vasculopathy with onset in infancy (OMIM:615934, 10/10)
- STRA6: Matthew-Wood syndrome (ORPHA:2470, occasional)
- STRADA: Polyhydramnios-megalencephaly-symptomatic epilepsy syndrome (ORPHA:500533, occasional)
- STT3A: STT3A-congenital disorder of glycosylation (OMIM:615596, 2/2); STT3A-CDG (ORPHA:370921, obligate)
- STT3B (STT3 oligosaccharyltransferase complex catalytic subunit B): STT3B-CDG (ORPHA:370924, obligate); STT3B-congenital disorder of glycosylation (OMIM:615597, 1/1)
- STX1A: Cystic fibrosis (ORPHA:586, frequent)
- SUCLA2: mitochondrial DNA depletion syndrome, encephalomyopathic form with methylmalonic aciduria (OMIM:612073, 1/12)
- SUCLG1: Fatal infantile lactic acidosis with methylmalonic aciduria (ORPHA:17, frequent); mitochondrial DNA depletion syndrome 9 (OMIM:245400)
- SUGCT: Glutaric acidemia type 3 (ORPHA:35706, occasional); glutaric acidemia type 3 (OMIM:231690)
- SULT2B1: Congenital ichthyosiform erythroderma (ORPHA:79394, frequent)
- SURF1: mitochondrial complex IV deficiency, nuclear type 1 (OMIM:220110, 2/2)
- SV2A: developmental and epileptic encephalopathy 113 (OMIM:620772, 2/2)
- SYNGAP1: Non-specific early-onset epileptic encephalopathy (ORPHA:442835, frequent)
- SYNJ1 (synaptojanin 1): Non-specific early-onset epileptic encephalopathy (ORPHA:442835, frequent)
- SYT2: myasthenic syndrome, congenital, 7B, presynaptic, autosomal recessive (OMIM:619461, 2/7)
- SZT2: Non-specific early-onset epileptic encephalopathy (ORPHA:442835, frequent)
- TACO1 (translational activator of cytochrome c oxidase I): mitochondrial complex IV deficiency, nuclear type 1 (OMIM:220110, 2/2)
- TAFAZZIN (tafazzin, phospholipid-lysophospholipid transacylase): Barth syndrome (ORPHA:111, occasional); Barth syndrome (OMIM:302060, 5/5)
- TALDO1: transaldolase deficiency (OMIM:606003)
- TAMM41: combined oxidative phosphorylation deficiency 56 (OMIM:620139, 1/3)
- TAOK1: developmental delay with or without intellectual impairment or behavioral abnormalities (OMIM:619575, 1/20)
- TASP1: Suleiman-El-Hattab syndrome (OMIM:618950, 3/4)
- TBC1D24: Epilepsy of infancy with migrating focal seizures (ORPHA:293181, occasional)
- TBL1XR1: Pierpont syndrome (OMIM:602342, occasional)
- TBR1: Developmental delay-language impairment-dopa responsive dystonia-parkinsonism syndrome due to 2q24 microdeletion (ORPHA:1617, very frequent)
- TBX1: 22q11.2 deletion syndrome (ORPHA:567, occasional)
- TBX4: 17q23.1q23.2 microdeletion syndrome (ORPHA:261279, occasional)
- TCF3: agammaglobulinemia 8b, autosomal recessive (OMIM:619824, 1/2); Autosomal non-syndromic agammaglobulinemia (ORPHA:33110, frequent)
- TCF4: Pitt-Hopkins syndrome (ORPHA:2896, very frequent)
- TCIRG1: autosomal recessive osteopetrosis 1 (OMIM:259700)
- TCN2 (transcobalamin 2): transcobalamin II deficiency (OMIM:275350, 4/4)
- TCOF1: Treacher-Collins syndrome (ORPHA:861, occasional)
- TCP1: intellectual developmental disorder with polymicrogyria and seizures (OMIM:621021, 1/1)
- TCTN3: Orofaciodigital syndrome type 4 (ORPHA:2753, frequent); Orofaciodigital syndrome type 6 (ORPHA:2754, frequent)
- TERC: Hoyeraal-Hreidarsson syndrome (ORPHA:3322, very frequent)
- TERT: dyskeratosis congenita, autosomal dominant 2 (OMIM:613989); Hoyeraal-Hreidarsson syndrome (ORPHA:3322, very frequent)
- TFAM: mitochondrial DNA depletion syndrome 15 (hepatocerebral type) (OMIM:617156, 1/2)
- TFRC: TFRC-related combined immunodeficiency (OMIM:616740, 4/14)
- TG: thyroid dyshormonogenesis 3 (OMIM:274700, 1/1)
- TGDS: Pierre-Robin sequence-Manzke dysostosis-clinodactyly of the index finger syndrome (ORPHA:1388, very frequent)
- TGFB1: cystic fibrosis (OMIM:219700, 8/21); Cystic fibrosis (ORPHA:586, frequent); inflammatory bowel disease, immunodeficiency, and encephalopathy (OMIM:618213)
- TGIF1: Midline interhemispheric variant of holoprosencephaly (ORPHA:93926, very frequent); Lobar holoprosencephaly (ORPHA:93924, frequent); Alobar holoprosencephaly (ORPHA:93925, very frequent); 1 more
- TGM1 (transglutaminase 1): Congenital ichthyosiform erythroderma (ORPHA:79394, frequent)
- TIMM50: 3-methylglutaconic aciduria type 9 (OMIM:617698, 3/4); 3-methylglutaconic aciduria type 9 (ORPHA:505216, very frequent)
- TIMMDC1: Isolated complex I deficiency (ORPHA:2609, very frequent); mitochondrial complex I deficiency, nuclear type 31 (OMIM:618251, 2/3)
- TINF2: Hoyeraal-Hreidarsson syndrome (ORPHA:3322, very frequent)
- TJP2: hypercholanemia, familial 1 (OMIM:607748)
- TLK2: intellectual developmental disorder, autosomal dominant 57 (OMIM:618050, 1/2)
- TLL1 (tolloid like 1): Atrial septal defect, ostium primum type (ORPHA:99106, occasional)
- TMEM106B: leukodystrophy, hypomyelinating, 16 (OMIM:617964, 1/4)
- TMEM126B: Isolated complex I deficiency (ORPHA:2609, very frequent); mitochondrial complex I deficiency, nuclear type 29 (OMIM:618250)
- TMEM165: TMEM165-congenital disorder of glycosylation (OMIM:614727, 5/5)
- TMEM216: Joubert syndrome 2 (OMIM:608091); Orofaciodigital syndrome type 6 (ORPHA:2754, frequent)
- TMEM231: Orofaciodigital syndrome type 6 (ORPHA:2754, frequent)
- TMEM70: mitochondrial complex V (ATP synthase) deficiency, nuclear type 2 (OMIM:614052)
- TMPRSS15: congenital enteropathy due to enteropeptidase deficiency (OMIM:226200)
- TNFRSF11B: juvenile Paget disease (OMIM:239000, 1/1)
- TNPO2: intellectual developmental disorder with hypotonia, impaired speech, and dysmorphic facies (OMIM:619556)
- TOP2B: B-cell immunodeficiency, distal limb anomalies, and urogenital malformations (OMIM:609296, 1/1)
- TOPORS: Orofaciodigital syndrome type 6 (ORPHA:2754, frequent)
- TPI1: triosephosphate isomerase deficiency (OMIM:615512, 1/2)
- TPM2: Congenital fiber-type disproportion myopathy (ORPHA:2020, frequent)
- TPM3: congenital myopathy 4A, autosomal dominant (OMIM:255310); Congenital fiber-type disproportion myopathy (ORPHA:2020, frequent)
- TRAC (T cell receptor alpha constant): TCR-alpha-beta-positive T-cell deficiency (OMIM:615387, 2/2)
- TRAK1: Non-specific early-onset epileptic encephalopathy (ORPHA:442835, frequent); developmental and epileptic encephalopathy, 68 (OMIM:618201)
- TRAPPC2: Spondyloepiphyseal dysplasia tarda (ORPHA:93284, very frequent)
- TRIM8: Early infantile developmental and epileptic encephalopathy (ORPHA:1934, very rare)
- TRIO: Micrognathia-recurrent infections-behavioral abnormalities-mild intellectual disability syndrome (ORPHA:476126, occasional)
- TRIT1: combined oxidative phosphorylation deficiency 35 (OMIM:617873)
- TRMT10C: combined oxidative phosphorylation defect type 30 (OMIM:616974, 2/2)
- TRMT5: combined oxidative phosphorylation defect type 26 (OMIM:616539, 1/2)
- TSHB: Isolated thyroid-stimulating hormone deficiency (ORPHA:90674, frequent)
- TSHZ3: 19q13.11 microdeletion syndrome (ORPHA:217346, very frequent)
- TTN: Classic multiminicore myopathy (ORPHA:324604, frequent)
- TWIST2: Barber-Say syndrome (ORPHA:1231, very frequent)
- TWNK: Autosomal dominant progressive external ophthalmoplegia (ORPHA:254892, occasional)
- TXNRD2: Familial glucocorticoid deficiency (ORPHA:361, very frequent)
- TYMS: digenic dyskeratosis congenita (OMIM:620040, 1/10)
- UBA2: ACCES syndrome (OMIM:619959, 1/1)
- UBA5: Non-specific early-onset epileptic encephalopathy (ORPHA:442835, frequent); developmental and epileptic encephalopathy, 44 (OMIM:617132)
- UBAP2L: neurodevelopmental disorder with impaired language, behavioral abnormalities, and dysmorphic facies (OMIM:620494, 8/16)
- UBE3B: Oculocerebrofacial syndrome, Kaufman type (ORPHA:2707, frequent); oculocerebrofacial syndrome, Kaufman type (OMIM:244450, 4/4)
- UBE4B: 1p36 deletion syndrome (ORPHA:1606, very frequent)
- UBR1: Johanson-Blizzard syndrome (OMIM:243800); Johanson-Blizzard syndrome (ORPHA:2315, very frequent)
- UFC1: neurodevelopmental disorder with spasticity and poor growth (OMIM:618076, 8/8)
- UFD1: 22q11.2 deletion syndrome (ORPHA:567, occasional)
- UFSP2: Non-specific early-onset epileptic encephalopathy (ORPHA:442835, frequent)
- UMPS: orotic aciduria (OMIM:258900, occasional)
- UNC13A: neurodevelopmental disorder with speech delay, movement abnormalities, and seizures (OMIM:621456, 1/1)
- UNC45A: osteootohepatoenteric syndrome (OMIM:619377, 2/4)
- UQCC2: mitochondrial complex III deficiency nuclear type 7 (OMIM:615824, 1/1)
- USP7: Hao-Fountain syndrome due to 16p13.2 microdeletion (ORPHA:500055, frequent)
- VDR: vitamin D-dependent rickets, type 2A (OMIM:277440)
- VHL: Chuvash polycythemia (OMIM:263400, 1/1)
- VIPAS39: arthrogryposis, renal dysfunction, and cholestasis 2 (OMIM:613404)
- VPS33B: arthrogryposis, renal dysfunction, and cholestasis 1 (OMIM:208085)
- VPS37A: Autosomal recessive spastic paraplegia type 53 (ORPHA:319199, very rare)
- VPS45: congenital neutropenia-myelofibrosis-nephromegaly syndrome (OMIM:615285, 7/7)
- VPS51: pontocerebellar hypoplasia, type 13 (OMIM:618606, 1/1)
- VPS53: pontocerebellar hypoplasia type 2E (OMIM:615851, 1/2)
- VRK1: Pontocerebellar hypoplasia type 1 (ORPHA:2254, frequent)
- WAS: Wiskott-Aldrich syndrome (OMIM:301000, 1/1)
- WDR11: Pituitary stalk interruption syndrome (ORPHA:95496, very frequent)
- WDR26: Intellectual disability-seizures-abnormal gait-facial dysmorphism syndrome (ORPHA:513456, frequent); Skraban-Deardorff syndrome (OMIM:617616, 5/15)
- WDR4: microcephaly, growth deficiency, seizures, and brain malformations (OMIM:618346, 2/2)
- WDR62: microcephaly 2, primary, autosomal recessive, with or without cortical malformations (OMIM:604317, 1/9)
- WDR83OS: neurodevelopmental disorder with variable familial hypercholanemia (OMIM:621016, 2/2)
- WHCR: Wolf-Hirschhorn syndrome (OMIM:194190, frequent)
- WNT2B (Wnt family member 2B): diarrhea 9 (OMIM:618168)
- WNT7B (Wnt family member 7B): Matthew-Wood syndrome (ORPHA:2470, occasional)
- WSB2: Luo-Agrawal neurodevelopmental syndrome (OMIM:621552, 3/5)
- XPA: Xeroderma pigmentosum (ORPHA:910, very frequent)
- XPC (XPC complex subunit, DNA damage recognition and repair factor): Xeroderma pigmentosum (ORPHA:910, very frequent)
- XPO1: 2p15p16.1 microdeletion syndrome (ORPHA:261349, frequent)
- YARS1: neurologic, endocrine, and pancreatic disease, multisystem, infantile-onset 2 (OMIM:619418, 2/3)
- YARS2: myopathy, lactic acidosis, and sideroblastic anemia 2 (OMIM:613561, 1/3)
- YWHAG: Non-specific early-onset epileptic encephalopathy (ORPHA:442835, frequent)
- YWHAZ: Popov-Chang syndrome (OMIM:618428, 1/1)
- ZAP70: combined immunodeficiency due to ZAP70 deficiency (OMIM:269840); Combined immunodeficiency due to ZAP70 deficiency (ORPHA:911, frequent)
- ZEB2 (zinc finger E-box binding homeobox 2): Mowat-Wilson syndrome due to a ZEB2 point mutation (ORPHA:261552, frequent); Mowat-Wilson syndrome due to monosomy 2q22 (ORPHA:261537, frequent)
- ZFP57: Transient neonatal diabetes mellitus (ORPHA:99886, occasional)
- ZIC2: Midline interhemispheric variant of holoprosencephaly (ORPHA:93926, very frequent); Lobar holoprosencephaly (ORPHA:93924, frequent); Alobar holoprosencephaly (ORPHA:93925, very frequent); 1 more
- ZIC3: heterotaxy, visceral, 1, X-linked (OMIM:306955)
- ZNF668: neurodevelopmental disorder with poor growth, large ears, and dysmorphic facies (OMIM:620194, 3/3)
- ZNF699: DEGCAGS syndrome (OMIM:619488, 6/13)
- ZNFX1 (zinc finger NFX1-type containing 1): immunodeficiency 91 and hyperinflammation (OMIM:619644, 1/4)
- ZSWIM6 (zinc finger SWIM-type containing 6): neurodevelopmental disorder with movement abnormalities, abnormal gait, and autistic features (OMIM:617865, 2/7)

Genes in whose patients this phenotype was looked for and not seen (4):
- EPG5 : neurodevelopmental disorder with parkinsonism or other movement abnormalities (OMIM:621506, 0/7)
- LMNA : familial partial lipodystrophy, Dunnigan type (OMIM:151660, 0/3)
- SCO2 : myopia 6 (OMIM:608908, 0/6)
- SETD2 : autosomal dominant intellectual developmental disorder 70 (OMIM:620157, 0/3)

Further genes annotated to more specific terms (97):
- LIMK1 (LIM domain kinase 1)
- SMO (smoothened, frizzled class receptor)
- VPS13B (vacuolar protein sorting 13 homolog B)
- TGFB3 (transforming growth factor beta 3)
- PTPN11 (protein tyrosine phosphatase non-receptor type 11)
- NSMCE3 (NSE3 component of SMC5/6 complex)
- NRTN (neurturin)
- ERBB3 (erb-b2 receptor tyrosine kinase 3)
- MLXIPL (MLX interacting protein like)
- SLC16A2 (solute carrier family 16 member 2)
- RTTN (rotatin)
- NCF1 (neutrophil cytosolic factor 1)
- CARS1 (cysteinyl-tRNA synthetase 1)
- BAZ1B (bromodomain adjacent to zinc finger domain 1B)
- PSMD12 (proteasome 26S subunit, non-ATPase 12)
- CLIP2 (CAP-Gly domain containing linker protein 2)
- ITCH (itchy E3 ubiquitin protein ligase)
- ELN (elastin)
- OXCT1 (3-oxoacid CoA-transferase 1)
- CD3E (CD3 epsilon subunit of T-cell receptor complex)
- EDNRB (endothelin receptor type B)
- PUS3 (pseudouridine synthase 3)
- COPB2 (coat protein complex I subunit beta 2)
- PWAR1 (Prader Willi/Angelman region RNA 1)
- SCNN1G (sodium channel epithelial 1 subunit gamma)
- SP110 (SP110 nuclear body protein)
- TBL2 (transducin beta like 2)
- ABCD1 (ATP binding cassette subfamily D member 1)
- ACADSB (acyl-CoA dehydrogenase short/branched chain)
- IL1RN (interleukin 1 receptor antagonist)
- GTF2IRD1 (GTF2I repeat domain containing 1)
- GTF2I (general transcription factor IIi)
- EIF4H (eukaryotic translation initiation factor 4H)
- AAAS (aladin WD repeat nucleoporin)
- DIAPH1 (diaphanous related formin 1)
- EDN3 (endothelin 3)
- BPTF (bromodomain PHD finger transcription factor)
- SETD2 (SET domain containing 2, histone lysine methyltransferase)
- SEMA3D (semaphorin 3D)
- PSAT1 (phosphoserine aminotransferase 1)
- COX5A (cytochrome c oxidase subunit 5A)
- PRPS1 (phosphoribosyl pyrophosphate synthetase 1)
- SEMA3C (semaphorin 3C)
- NKX2-5 (NK2 homeobox 5)
- SNORD116-1 (small nucleolar RNA, C/D box 116-1)
- DNAJC30 (DnaJ heat shock protein family (Hsp40) member C30)
- HBB (hemoglobin subunit beta)
- TRAPPC11 (trafficking protein particle complex subunit 11)
- FKBP6 (FKBP prolyl isomerase family member 6 (inactive))
- ENPP1 (ectonucleotide pyrophosphatase/phosphodiesterase 1)
- VPS37D (VPS37D subunit of ESCRT-I)
- BUD23 (BUD23 rRNA methyltransferase and ribosome maturation factor)
- RECQL4 (RecQ like helicase 4)
- LTC4S (leukotriene C4 synthase)
- ECE1 (endothelin converting enzyme 1)
- ERBB2 (erb-b2 receptor tyrosine kinase 2)
- SNHG14 (small nucleolar RNA host gene 14)
- CSF2RB (colony stimulating factor 2 receptor subunit beta)
- UNC80 (unc-80 subunit of NALCN channel complex)
- HADHB (hydroxyacyl-CoA dehydrogenase trifunctional multienzyme complex subunit beta)
- SNORD115-1 (small nucleolar RNA, C/D box 115-1)
- ERCC1 (ERCC excision repair 1, endonuclease non-catalytic subunit)
- PWRN1 (Prader-Willi region non-protein coding RNA 1)
- ABCC6 (ATP binding cassette subfamily C member 6)
- HPDL (4-hydroxyphenylpyruvate dioxygenase like)
- FIG4 (FIG4 phosphoinositide 5-phosphatase)
- NSD1 (nuclear receptor binding SET domain protein 1)
- CRELD1 (CRELD disulfide isomerase 1)
- MKRN3 (makorin ring finger protein 3)
- RAC2 (Rac family small GTPase 2)
- METTL27 (methyltransferase like 27)
- NPAP1 (nuclear pore associated protein 1)
- GMPPA (GDP-mannose pyrophosphorylase A)
- TOM1 (target of myb1 membrane trafficking protein)
- GDNF (glial cell derived neurotrophic factor)
- HERC2 (HECT and RLD domain containing E3 ubiquitin protein ligase 2)
- TMEM270 (transmembrane protein 270)
- KIF15 (kinesin family member 15)
- MYOD1 (myogenic differentiation 1)
- SPOP (speckle type BTB/POZ protein)
- SCNN1B (sodium channel epithelial 1 subunit beta)
- SLC30A9 (solute carrier family 30 member 9)
- FDFT1 (farnesyl-diphosphate farnesyltransferase 1)
- ZMPSTE24 (zinc metallopeptidase STE24)
- OTULIN (OTU deubiquitinase with linear linkage specificity)
- SLC39A8 (solute carrier family 39 member 8)
- ATP7A (ATPase copper transporting alpha)
- PEX7 (peroxisomal biogenesis factor 7)
- COXFA4 (cytochrome c oxidase associated subunit FA4)
- MKRN3-AS1 (MKRN3 antisense RNA 1)
- RFC2 (replication factor C subunit 2)
- VAC14 (VAC14 component of PIKFYVE complex)
- SREBF1 (sterol regulatory element binding transcription factor 1)
- SLC35A2 (solute carrier family 35 member A2)
- TKFC (triokinase and FMN cyclase)
- GTF2IRD2 (GTF2I repeat domain containing 2)
- CPAP (centrosome assembly and centriole elongation protein)
